Phenotype: alpha-tubulin acetylation
Species: Danio rerio
Database: ZFIN single-gene phenotypes, by affected structure or process
Description: The addition of an acetyl group to the lysine 40 residue of alpha-tubulin.
Identifier: GO:0071929
Parent terms: is a internal peptidyl-lysine acetylation
Aspect: biological process

Genes whose perturbation gives this phenotype (2):
- atat1 (alpha tubulin acetyltransferase 1): (disrupted) WT + MO1-atat1 ZDB-PUB-100929-8
- dmd (dystrophin): (decreased occurrence) AB + MO1-dmd + MO6-dmd ZDB-PUB-210703-45
